dilated cardiomyopathy 1E
Mus musculus, Alliance of Genome Resources disease annotations

A dilated cardiomyopathy that has material basis in mutation in the SCN5A gene on chromosome 3p22.2.

Identifier: DOID:0110433
Synonyms: cardiomyopathy, dilated, with conduction disorder and arrhythmia; CDCD2; CMD1E; dilated cardiomyopathy with conduction defect 2
Parent terms: is a autosomal dominant disease; is a dilated cardiomyopathy
Evidence codes: IEA electronic annotation

Associated genes (1):
- Scn5a (sodium channel, voltage-gated, type V, alpha): implicated via orthology, IEA based on SCN5A (Hsa)
